Disease: Congenital Thrombotic Thrombocytopenic Purpura
Species: Homo sapiens
Database: DisGeNET, all sources
UMLS: C1268935
Class: Disease or Syndrome

Score 0.3 or more (4):
- ADAMTS13 (ADAM metallopeptidase with thrombospondin type 1 motif 13)
- F3 (coagulation factor III, tissue factor)
- TFPI (tissue factor pathway inhibitor)
- THBD (thrombomodulin)

Score 0.1 to 0.3 (1):
VWF

Score below 0.1, mostly text-mined (31):
CFH, HLA-DRB1, ABCA1, APOA1, CACNA1S, CASP1, SLC25A10, ELAVL1, EPHB1, FLT4, BRF1, HP, JAK2, MT-CO2, PHEX, PTGS2, S100B, CCL2, STAT3, THBS1, ZFP36, TNFSF10, MAPKAPK2, SH3BP4, PTPN22,
TNS3, IL33, RBM45, KCNH8, RN7SL263P, MTCO2P12
